GO term: embryonic axis specification
Species: Bos taurus
Database: Gene Ontology annotations
Description: The establishment, maintenance and elaboration of a pattern along a line or a point in an embryo.
Identifier: GO:0000578
Parent terms: is a axis specification; is a embryonic pattern specification
Child terms with annotated genes: zygotic specification of dorsal/ventral axis (1); anterior/posterior axis specification, embryo (11); neural plate axis specification (1); somite rostral/caudal axis specification (2)
Aspect: biological process
Evidence codes: IEA electronic annotation

Genes annotated directly: involved in, IEA (4):
CHRD, COBL, FZD5, WNT1

Further genes annotated to more specific terms (14):
PTCH1, TDRD1, SMAD2, WNT5A, MESP2, NEUROG1, TDRD6, TASOR, TDRD7, PLD6, TIFAB, MESP1, TDRKH, TDRD5
